Kdm5c (lysine demethylase 5C) (part 1 of 2)
Mus musculus, TFLink, small- and large-scale evidence

Targets (3841):
1600014C23Rik, 1810024B03Rik, 1810049J17Rik, 2310057M21Rik, 2410002F23Rik, 2700049A03Rik, 2810021J22Rik, 3110070M22Rik, 4921504E06Rik, 4930447C04Rik, 4930558K02Rik, 4931422A03Rik, 4933427D14Rik, 4933428G20Rik, 4933430I17Rik, 8030441M13Rik, A930002H24Rik, A930033H14Rik, AA474408, Aak1, Aars1, Aarsd1, Aasdh, Aasdhppt, Aatf,
Abca1, Abca17, Abca3, Abcc1, Abcc10, Abcc5, Abcg2, Abhd11, Abhd16a, Abhd17b, Abhd18, Abl2, Ablim1, Ablim2, Abr, Abraxas1, Acaa1a, Acadm, Acan, Acat1, Acat2, Acbd4, Acbd5, Acbd6, Ache,
Acot1, Acot10, Acot13, Acot4, Acot7, Acp2, Acrbp, Acss1, Actb, Actl6a, Actn2, Actn3, Actr1a, Actr3, Actr3b, Actr6, Adad2, Adam10, Adam12, Adam15, Adam17, Adam19, Adam22, Adamts3, Adamts6,
Adamtsl2, Adamtsl4, Adar, Adarb1, Adat1, Adcy9, Add1, Adgra1, Adgra3, Adgrv1, Adh5, Adk, Adnp, Adpgk, Adprh, Adprm, Adprs, Adss1, Aebp2, Aen, Afap1, Afdn, Afg1l, Afg2a, Afg3l1,
Aga, Agap3, Agbl3, Agbl5, Agfg2, Agl, Agpat2, Agpat5, Ahctf1, Ahcy, Ahcyl1, Ahdc1, Ahi1, Ahsa2, AI854703, Aire, Ak1, Ak4, Ak6, Ak8, Akap1, Akap11, Akap12, Akap13, Akap17b,
Akap9, Akip1, Akr1c19, Akr7a5, Akt1s1, Akt3, Alad, Alas1, Aldh1l2, Alg1, Alg11, Alg13, Alg5, Alk, Alkbh3, Alms1, Aloxe3, Alyref, Alyref2, Amdhd2, Amz1, Amz2, Anapc1, Anapc11, Anapc13,
Anapc16, Anapc5, Ankef1, Ankhd1, Ankle2, Ankmy2, Ankrd10, Ankrd12, Ankrd13a, Ankrd17, Ankrd24, Ankrd28, Ankrd29, Ankrd34b, Ankrd37, Ankrd40, Ankrd6, Ano6, Anp32b, Anp32e, Antxr2, Ap1ar, Ap1g2, Ap1m1, Ap1s1,
Ap2b1, Ap3b2, Ap3m1, Ap4m1, Ap5z1, Apba1, Apbb2, Apc, Apc2, Apeh, Apex1, Apex2, Aph1c, Apip, Aplp1, Aplp2, Arc, Arf1, Arf6, Arfgap2, Arfgef3, Arfip1, Arfrp1, Arg2, Arhgap20,
Arhgap26, Arhgap28, Arhgap29, Arhgap35, Arhgap39, Arhgap42, Arhgdia, Arhgef25, Arhgef4, Arhgef7, Arid1a, Arid2, Arid4a, Arih1, Ark2n, Arl14ep, Arl16, Arl2, Arl2bp, Arl4a, Arl4c, Arl6ip6, Arl8a, Armc10, Armc2,
Armc6, Armc9, Armh4, Arnt, Arnt2, Arpc3, Arpp21, Asah1, Asap1, Asb3, Asb7, Ascc3, Ascl4, Ash2l, Asic1, Asic4, Asl, Asnsd1, Asph, Asphd1, Asphd2, Asrgl1, Aste1, Asxl2, Atad2b,
Atad3a, Atad5, Ate1, Atf4, Atf5, Atf6, Atf7, Atg13, Atg3, Atg4c, Atic, Atl2, Atl3, Atm, Atp10a, Atp2c1, Atp5f1a, Atp5f1c, Atp5f1d, Atp5if1, Atp5mc2, Atp5mc3, Atp5mf, Atp5mg, Atp5mj,
Atp5pf, Atp6v0c, Atp6v1c1, Atp6v1h, Atp7b, Atp8b2, Atpaf1, Atpsckmt, Atrip, Atrn, Atxn3, Atxn7, Atxn7l1, Atxn7l3b, AU041133, Auts2, Avl9, Azi2, Azin1, B3galt4, B3gat3, B3gnt5, B4galnt3, B4galnt4, B4galt5,
Bach2, Bag2, Bag4, Bag5, Bambi, Banf1, Bap1, Basp1, Batf2, Bbc3, Bbs2, Bbs5, Bbx, BC025920, BC048507, BC051142, Bcap29, Bcas2, Bcl7a, Bcl7b, Bcl7c, Bcl9, Bdh1, Bhlhb9, Bhlhe22,
Bhlhe40, Bhlhe41, Bicd1, Bicdl1, Bin2, Birc2, Birc6, Bivm, Blcap, Blm, Blmh, Bloc1s1, Bloc1s2, Bloc1s3, Bmp2k, Bmpr1a, Bmpr1b, Bmpr2, Bnip1, Bok, Boll, Borcs7, Bpgm, Bphl, Bpifb5,
Brat1, Brca1, Brca2, Brd8, Brd9, Brdt, Brinp2, Brip1, Brk1, Brme1, Brpf1, Bscl2, Btbd18, Btbd7, Btbd8, Btbd9, Btg3, C1d, C1qbp, C1ql1, C1ql2, C2, C2cd3, C8g, Ca7,
Cabin1, Cables1, Cables2, Cacna1h, Cacna2d1, Cacna2d4, Cacnb2, Cacng2, Cacybp, Cad, Cadm4, Cadps2, Cage1, Calb1, Calcoco1, Calcr, Calm1, Calm2, Calm3, Calr3, Calu, Camk2b, Camk2d, Caml, Camsap2,
Capn1, Capn10, Card10, Card19, Card9, Carinh, Carmil3, Casp3, Casp7, Casz1, Catspere2, Cbarp, Cbfa2t2, Cbr1, Cbx1, Cbx6, Cc2d1a, Cc2d1b, Ccar1, Ccdc107, Ccdc116, Ccdc125, Ccdc127, Ccdc134, Ccdc137,
Ccdc146, Ccdc15, Ccdc157, Ccdc158, Ccdc163, Ccdc167, Ccdc17, Ccdc171, Ccdc34, Ccdc39, Ccdc47, Ccdc57, Ccdc59, Ccdc62, Ccdc88a, Ccdc90b, Ccl25, Ccnb1ip1, Ccnc, Ccnd3, Ccne1, Ccne2, Ccng2, Ccnh, Ccni,
Ccnl1, Ccnyl1, Ccpg1, Ccsap, Ccser2, Cct5, Cct6b, Cd2ap, Cd2bp2, Cd320, Cd47, Cd55, Cd63, Cd81, Cdc16, Cdc25b, Cdc37, Cdc42, Cdc42bpa, Cdc42se1, Cdc42se2, Cdc5l, Cdca2, Cdca7, Cdca7l,
Cdh2, Cdh7, Cdin1, Cdip1, Cdk10, Cdk4, Cdk5r1, Cdk5rap2, Cdk5rap3, Cdk7, Cdk9, Cdkl1, Cdkl2, Cdnf, Cdv3, Ceacam5, Cebpz, Cebpzos, Cecr2, Celf2, Celsr2, Cenpb, Cenpl, Cenpo, Cenpp,
Cenpv, Cenpw, Cenpx, Cep104, Cep126, Cep162, Cep170, Cep250, Cep290, Cep41, Cep57, Cep63, Cep68, Cep70, Cep76, Cept1, Cercam, Cerk, Cers6, Cetn3, Cfap20, Cfap210, Cfap299, Cfap44, Cfap52,
Cfap57, Cfap69, Cfap97, Cflar, Cgas, Cggbp1, Chac1, Chaf1b, Champ1, Chchd6, Chchd7, Chd1, Chd1l, Cherp, Chid1, Chka, Chmp1b2, Chmp2a, Chmp3, Chmp6, Chrm3, Chrnb2, Chst10, Chst15, Chst2,
Chuk, Ciart, Cibar1, Cic, Cilk1, Cimap2, Cipc, Cisd1, Cisd2, Ckap5, Clasrp, Clcc1, Clcn2, Clcn3, Cldn12, Clk2, Clk3, Clns1a, Clock, Clptm1l, Clstn3, Cltc, Cluh, Clvs2, Clybl,
Cmc1, Cmpk1, Cmtr2, Cmya5, Cnbp, Cnih3, Cnih4, Cnn3, Cnnm2, Cnot1, Cnot12, Cnot2, Cnot6, Cnot6l, Cnot8, Cnot9, Cnppd1, Cntd1, Cntln, Cntn5, Cntrl, Coa3, Coa8, Cog4, Cog7,
Cog8, Col14a1, Col16a1, Col4a5, Colgalt1, Commd1, Commd1b, Commd2, Commd3, Commd4, Commd6, Commd7, Comt, Cop1, Copa, Copb1, Cops7a, Cops7b, Cops9, Coq10b, Coro2a, Cox15, Cox16, Cox17, Cox19,
Cox20, Cox4i1, Cox5a, Cox5b, Cox5b-ps, Cox6c, Cox7c, Cox8c, Coxfa4, Cpe, Cpm, Cpne2, Cpped1, Cpsf1, Cpsf2, Cpsf6, Cpsf7, Cpt2, Cpxm1, Cracdl, Crat, Crb1, Crbn, Crcp, Creb1,
Creb3, Crem, Crhr2, Crip2, Crkl, Crlf3, Crmp1, Crocc, Crtc1, Cry1, Csde1, Csf1, Csk, Csmd1, Csnk1d, Csnk1g2, Csnk1g3, Cspg5, Csrnp2, Cstad, Cstf2, Ctbp2, Ctc1, Ctcf, Ctdp1,
Ctdsp1, Ctdspl, Ctdspl2, Cth, Ctnna1, Ctnna3, Ctnnb1, Ctns, Ctsc, Cul4a, Cul7, Cutc, Cwc22, Cwc27, Cxcl1, Cyb561, Cyb5b, Cyb5r1, Cycs, Cyhr1, Cyp46a1, Cyp4x1, Cyp51, Cyrib, Cystm1,
Czib, D930020B18Rik, Daglb, Dars2, Dazap1, Dazap2, Dbi, Dbn1, Dbndd2, Dbr1, Dcaf10, Dcaf13, Dclk1, Dcp1a, Dcp2, Dcph1, Dctn6, Dctpp1, Dcun1d1, Dcun1d5, Ddhd1, Ddhd2, Ddi2, Ddias, Ddx1,
Ddx10, Ddx17, Ddx18, Ddx19a, Ddx20, Ddx21, Ddx24, Ddx25, Ddx31, Ddx39b, Ddx50, Ddx51, Ddx52, Deaf1, Def8, Degs1, Dele1, Dennd1a, Dennd5a, Dennd6b, Derl1, Derl3, Dgat2, Dgki, Dgkz,
Dguok, Dhdds, Dhps, Dhrs13, Dhx37, Dhx38, Dhx40, Dhx57, Diablo, Diaph1, Diaph3, Dido1, Dimt1, Dio3, Dip2a, Dipk1a, Dipk2a, Dis3l, Disc1, Disp1, Disp2, Dixdc1, Dlc1, Dlg3, Dlgap4,
Dlk1, Dll1, Dll3, Dlst, Dlx1, Dmac2l, Dmrtb1, Dmrtc2, Dna2, Dnaaf4, Dnaja1, Dnaja2, Dnaja4, Dnajb11, Dnajb14, Dnajb6, Dnajb9, Dnajc1, Dnajc14, Dnajc19, Dnajc27, Dnlz, Dnm1, Dnm2, Doc2a,
Dock1, Dock7, Dolk, Donson, Dop1b, Dpagt1, Dph5, Dph6, Dpm1, Dpp6, Dpy19l1, Dpy19l4, Dpy30, Dpysl2, Dpysl3, Dr1, Dram1, Dram2, Drc10, Drc3, Drc8, Dscc1, Dsn1, Dst, Dtl,
Dtwd1, Dtwd2, Dtymk, Duox2, Duoxa2, Dusp1, Dusp12, Dusp15, Dusp18, Dusp2, Dusp4, Dusp7, Dut, Dux, Dvl1, Dync1i1, Dync2h1, Dync2i1, Dynll1, Dynlrb1, Dynlrb2, Dzip1, Dzip1l, E2f3, E2f5,
E2f6, E2f7, E2f8, Eaf2, Ears2, Ebna1bp2, Ece1, Ece2, Echdc3, Echs1, Eci1, Ecpas, Edf1, Eed, Eef1a2, Eef1akmt3, Eef1akmt4, Eef1b2, Eef1d, Eef2k, Eefsec, Eeig2, Eepd1, Efcab14, Efcab6,
Efcc1, Efemp2, Efhd2, Efr3a, Egf, Egr2, Egr4, Ehd1, Ehd4, Ehmt2, Eid1, Eid2, Eif1, Eif1ad, Eif1b, Eif2ak1, Eif2ak4, Eif2s2, Eif3a, Eif3b, Eif3d, Eif3h, Eif4a2, Eif4a3, Eif4e2,
Eif4g2, Eif4g3, Eif4h, Eif5, Eif5a2, Eif6, Elac2, Elapor2, Elf3, Elk4, Elmod2, Elof1, Elovl4, Elovl5, Elp2, Elp6, Emc1, Emc10, Emc4, Emc6, Emc8, Eme1, Emg1, Enah, Enkur,
Eno2, Enpp4, Entpd5, Entpd6, Eny2, Epb41l5, Epg5, Epha6, Epo, Eprs1, Eps15, Eral1, Erap1, Erc1, Ercc1, Ercc4, Ercc5, Ercc6, Ercc6l2, Eri2, Erich1, Erich2, Erlec1, Erlin1, Erlin2,
Ermp1, Erp29, Erp44, Errfi1, Esco1, Espn, Esr1, Esyt2, Etfa, Etfbkmt, Ethe1, Ets2, Etv4, Etv6, Evi5, Exo1, Exoc1, Exoc2, Exoc3, Exoc6, Exosc3, Exosc7, Exosc8, Extl2, Eya1,
Ezh2, F10, Faah, Fabp3, Fabp5, Fadd, Fads6, Fam110a, Fam114a2, Fam120a, Fam131a, Fam133b, Fam135a, Fam135b, Fam13a, Fam13c, Fam162a, Fam174b, Fam174c, Fam178b, Fam20c, Fam217b, Fam221a, Fam227b, Fam229b,
Fam241b, Fam32a, Fam3a, Fam53b, Fam53c, Fam72a, Fam76b, Fam8a1, Fam98a, Fancb, Fancc, Fanci, Fancl, Far2, Farp1, Fars2, Fau, Fbl, Fbln7, Fbxl13, Fbxl15, Fbxl20, Fbxl5, Fbxo21, Fbxo22,
Fbxo27, Fbxo30, Fbxo31, Fbxo32, Fbxo33, Fbxo36, Fbxo38, Fbxo7, Fbxo9, Fbxw11, Fbxw4, Fbxw5, Fbxw8, Fbxw9, Fdxacb1, Fem1a, Fer1l4, Fermt2, Fgd4, Fgf20, Fgf5, Fgf9, Fgfr2, Fh1, Fhad1,
Fhip2a, Fhl2, Fhl4, Ficd, Fignl1, Fip1l1, Fis1, Fiz1, Fkbp15, Fkbp1a, Fkbp4, Fkbp5, Flna, Flywch2, Fmnl1, Fmnl3, Fndc1, Fndc3b, Fnta, Fosl2, Foxb2, Foxd1, Foxj3, Foxl1, Foxl2,
Foxm1, Foxn2, Foxn3, Foxp2, Foxp4, Foxred2, Fpgs, Frg2f1, Frmd4a, Frmd4b, Frs2, Fscn1, Fth1, Fubp3, Fundc1, Fut8, Fuz, Fxr1, Fxyd6, Fyn, Fzd3, Fzd7, Fzd8, G2e3, Gaa,
Gabpa, Gabpb1, Gabpb2, Gabra2, Gabra4, Gabrb1, Gabrg3, Gad2, Gadd45b, Gak, Gale, Galk1, Galk2, Galnt1, Galnt11, Galnt13, Galnt17, Galnt2, Galnt6, Galnt7, Galr3, Galt, Gamt, Gan, Ganab,
Ganc, Gar1, Garre1, Gart, Gas2, Gatad2a, Gatad2b, Gatb, Gatc, Gatd1, Gatm, Gba1, Gba2, Gbe1, Gbp7, Gcat, Gcc1, Gcc2, Gcdh, Gck, Gclm, Gcnt4, Gda, Gdap2, Gde1,
Gdi2, Gdpd1, Gdpd5, Gemin2, Gemin5, Gfra4, Gga1, Ggact, Ggct, Ggnbp1, Ghitm, Ghr, Gins3, Gipc1, Git1, Gja3, Gk5, Glb1l, Glmn, Glo1, Glod4, Glp1r, Glrx2, Gls, Glt1d1,
Glud1, Glyr1, Gm10190, Gm10308, Gm10549, Gm10961, Gm11042, Gm11175, Gm20715, Gm21974, Gm266, Gm26620, Gm27021, Gm28042, Gm28047, Gm28778, Gm29394, Gm29427, Gm2a, Gm42791, Gm43720, Gm44503, Gm49486, Gm5113, Gm5447,
Gm5475, Gm8108, Gm9837, Gm9955, Gm9958, Gm9996, Gmeb2, Gmfg, Gna11, Gnai1, Gnai3, Gnas, Gnaz, Gnb1l, Gnb2, Gne, Gng10, Gnl2, Gnl3, Gnpda2, Golga1, Golga5, Golim4, Golm2, Golt1b,
Gopc, Gorasp1, Gorasp2, Gosr1, Gpaa1, Gpalpp1, Gpbp1, Gpbp1l1, Gpc1, Gpc2, Gpc3, Gpc5, Gpd2, Gphn, Gpi1, Gpn3, Gpr107, Gpr162, Gpr176, Gpr180, Gpr19, Gpr25, Gpr45, Gpr85, Gpr88,
Gprasp3, Gprin3, Gps1, Gpx4, Gramd1b, Gramd4, Grb7, Grcc10, Greb1l, Grhpr, Grik2, Grin2a, Grm3, Grm4, Grm8, Grpel2, Gspt1, Gss, Gstm5, Gsto1, Gsto2, Gtf2a1, Gtf2f1, Gtf2f2, Gtf2h1,
Gtf2h2, Gtf2ird2, Gtf3a, Gtf3c3, Gtf3c4, Gtf3c5, Gtf3c6, Gtpbp10, Gtpbp6, Gtse1, Gucd1, Gucy1a2, Guf1, Guk1, Gxylt1, H13, H2-K1, H2-T5, H2ac18, H2ac25, H2bc18, H2bc27, H2bc9, H3-3a, H3c1,
H3c2, H4c1, Hadha, Hadhb, Hagh, Haghl, Harbi1, Hat1, Haus4, Haus8, Hcfc2, Hdac10, Hdac11, Hdac4, Hdac5, Hddc2, Hddc3, Hdhd2, Hdlbp, Heatr1, Hectd1, Hectd3, Hecw2, Hells, Helz,
Henmt1, Herc3, Herpud1, Herpud2, Hes1, Hes6, Hexim1, Hexim2, Hfm1, Hgh1, Hgs, Hic1, Hikeshi, Hilpda, Hint2, Hint3, Hip1, Hipk1, Hirip3, Hivep3, Hjurp, Hlcs, Hltf, Hmces, Hmga2,
Hmgcll1, Hmgn1, Hmgn2, Hmgn3, Hmgxb3, Hmgxb4, Hmox1, Hmox2, Hmx3, Hnrnpab, Hnrnph1, Hnrnph3, Hnrnpk, Hnrnpr, Hnrnpul1, Hoga1, Homer3, Hopx, Hormad1, Hoxa5, Hoxa7, Hoxd1, Hp1bp3, Hps1, Hps3,
Hps5, Hs1bp3, Hs3st2, Hs6st1, Hs6st2, Hsbp1, Hsd11b1, Hsd17b8, Hsf2bp, Hsp90aa1, Hsp90ab1, Hspa14, Hspa1a, Hspa1l, Hspa4, Hspa4l, Hspa8, Hspa9, Hspb3, Hspe1, Hsph1, Htr1b, Htr1f, Htr4, Htr5a,
Hunk, Hus1, Hycc1, Hyi, Hykk, Hyls1, Hyou1, Icam5, Id4, Ido1, Idua, Ier5l, Ifitm7, Ifrd1, Ift140, Ift27, Ift80, Iftap, Igf2bp3, Igf2r, Igfbp4, Ighmbp2, Ighv1-74, Ighv5-9, Igsf8,
Igsf9, Ikbkg, Ikzf4, Il1r1, Il3ra, Il4i1, Il6ra, Il6st, Ildr2, Ilf3, Ilk, Immp2l, Immt, Impa2, Impact, Inafm2, Inava, Ing3, Inhca, Inka1, Ino80e, Inpp1, Inpp5a, Inpp5k, Insig1,
Insyn1, Ints10, Ints12, Ints14, Ints5, Ipo4, Ipo9, Iqank1, Iqcb1, Iqce, Iqcg, Iqck, Iqsec1, Irak3, Irak4, Irf2bp2, Irf8, Irs1, Iscu, Isl2, Ism1, Ist1, Isy1, Itfg1, Itfg2,
Itgb1, Itgb3bp, Itm2c, Itpa, Itpk1, Itpripl1, Ivns1abp, Izumo4, Jak2, Jak3, Jakmip1, Jdp2, Jkamp, Jmjd6, Jmjd7, Jmjd8, Jmy, Josd1, Josd2, Jpt2, Jsrp1, Kansl1, Kansl1l, Kansl2, Kansl3,
Kat5, Kat7, Kat8, Katnb1, Katnip, Kazald1, Kbtbd11, Kbtbd12, Kbtbd2, Kbtbd4, Kbtbd6, Kbtbd7, Kcmf1, Kcna2, Kcna4, Kcna6, Kcnab2, Kcnb1, Kcnb2, Kcnc1, Kcnd2, Kcnd3, Kcng2, Kcnh7, Kcnh8,
Kcnip3, Kcnj16, Kcnk12, Kcnma1, Kcnn2, Kcnq5, Kctd12, Kctd13, Kctd18, Kctd21, Kctd7, Kdelr2, Kdg4, Kdm1a, Kdm1b, Kdm2b, Kdm3a, Kdm5a, Keap1, Khdrbs2, Khsrp, Kiaa0100, Kiaa0895, Kif14, Kif16b,
Kif20a, Kif2a, Kif3a, Kifc2, Kin, Kirrel1, Kirrel3, Kiz, Klc1, Klc2, Klf10, Klf11, Klf15, Klf7, Klf9, Klhdc1, Klhdc4, Klhl10, Klhl17, Klhl2, Klhl20, Klhl22, Klhl35, Kmt2e, Kmt5a,
Kmt5b, Knl1, Knop1, Kpna2, Kpna6, Kpnb1, Kptn, Krabd3, Krcc1, Kremen1, Kri1, Kxd1, Kyat3, L2hgdh, L3hypdh, Lactb2, Lage3, Lamb3, Lamp1, Lamtor2, Lap3, Laptm4a, Laptm4b, Large1, Larp1,
Larp4, Larp6, Lats1, Lbhd1, Lcmt2, Lcp2, Ldah, Ldb1, Ldha, Lef1, Lefty2, Lekr1, Lemd2, Leng8, Letm2, Letmd1, Lgals8, Lhpp, Lig1, Lig4, Limch1, Limd2, Limk2, Lin37, Lin9,
Lingo1, Lingo2, Lipa, Lipe, Liph, Lipt1, Lipt2, Litaf, Lmbr1l, Lmbrd1, Lmln, Lmna, Lmo7, Lnpep, Lnpk, Lnx2, Lonp2, Lonrf1, Lonrf2, Lpcat2, Lpin1, Lpin2, Lrba, Lrig1, Lrp10,
Lrp11, Lrp2, Lrp3, Lrr1, Lrrc2, Lrrc20, Lrrc24, Lrrc27, Lrrc4, Lrrc41, Lrrc42, Lrrc45, Lrrc49, Lrrc4b, Lrrc4c, Lrrc51, Lrrc58, Lrrc61, Lrrc75b, Lrrc8a, Lrrc8b, Lrrc8d, Lrrfip1, Lrrk1, Lrrk2,
Lrrn1, Lrtm2, Lsamp, Lsm1, Lsm14b, Lsm3, Lss, Ltbr, LTO1, Luc7l, Ly6e, Ly6h, Lypd1, Lypd4, Lypla2, Lyplal1, Lyrm4, Lyset, Lysmd4, Lzic, Macir, Macrod1, Macrod2, Macroh2a1, Maea,
Mael, Mafb, Mageb3, Magohb, Maip1, Mak, Mak16, Malt1, Mamstr, Man1a2, Man1b1, Man2a2, Man2c1, Manba, Manbal, Maneal, Manf, Map1a, Map1b, Map1lc3a, Map2, Map2k2, Map2k6, Map2k7, Map3k5,
Map3k7, Mapda, Mapk1ip1, Mapk6, Mapk7, Mapk8, Mapk8ip2, Mapkap1, Mapkbp1, Mapre2, Marchf2, Marchf3, Mars1, Mars2, Maskbp3, Mast1, Mat2a, Matcap1, Matr3, Mbd3, Mbd5, Mbnl1, Mboat2, Mboat7, Mcc,
Mcf2l, Mcm3, Mcm4, Mcm7, Mcmbp, Mcrip1, Mcrip2, Mctp1, Mdp1, Me3, Med10, Med12l, Med16, Med26, Med31, Med7, Med8, Med9, Mef2a, Mef2d, Megf9, Mei1, Meioc, Meiosin, Mepce,
Mesd, Metap1, Metap2, Mettl1, Mettl13, Mettl17, Mettl18, Mettl23, Mettl25, Mettl27, Mettl3, Mettl4, Mettl5, Mfap1a, Mfap1b, Mfap3, Mfap3l, Mff, Mfsd1, Mfsd2a, Mfsd2b, Mfsd8, Mga, Mgat1, Mgat2,
Mgat3, Mgat4a, Mgll, Mgme1, Mia2, Mical1, Mical2, Micu2, Midn, Mief2, Miga1, Mims1, Mims2, Mindy1, Minpp1, Mipol1, Mis18bp1, Mix23, Mkks, Mknk2, Mkx, Mlec, Mlf1, Mlh1, Mlh3,
Mlip, Mllt1, Mllt11, Mllt3, Mlycd, Mmaa, Mmachc, Mmp15, Mmp28, Mms22l, Mnd1, Mns1, Moap1, Mob1a, Mob3a, Mob3c, Mogs, Morc2a, Morc3, Mospd2, Mov10l1, Mpc1, Mpdu1, Mpdz, Mpg,
Mphosph8, Mpnd, Mpst, Mpv17l, Mpz, Mrfap1, Mrgbp, Mri1, Mrm1, Mrm3, Mrnip, Mroh2a, Mroh5, Mrpl1, Mrpl13, Mrpl15, Mrpl17, Mrpl18, Mrpl20, Mrpl21, Mrpl27, Mrpl32, Mrpl33, Mrpl40, Mrpl43,
Mrpl44, Mrpl49, Mrpl53, Mrps15, Mrps2, Mrps21, Mrps27, Mrps6, Mrs2, Mrto4, Msantd1, Msantd3, Msc, Msh2, Msh4, Msl2, Msrb2, Mt1, Mt2, Mta2, Mtbp, Mtcl3, Mtdh, Mterf4, Mtf1,
Mtf2, Mtfr1l, Mtg1, Mtg2, Mthfd2, Mthfd2l, Mtif2, Mtmr10, Mtmr2, Mtpn, Mtrf1, Mttp, Mtx2, Mtx3, Mvd, Mxd3, Mxd4, Mxi1, Mybl2, Myc, Mycbp2, Myd88, Myef2, Myh10, Myl12b,
Myl4, Myo19, Myo1h, Myo5a, Myo6, Mysm1, Mzf1, N4bp2, Naa12, Naa15, Naa30, Nab2, Nabp2, Naca, Nacc2, Naglu, Nampt, Nanp, Nap1l1, Napepld, Naxd, Naxe, Nbea, Ncald, Ncam1
